Interferon regulatory factor 5 complex
Homo sapiens, Harmonizome dataset COMPARTMENTS Text-mining Protein Localization Evidence Scores 2025

Link: http://amigo.geneontology.org/amigo/term/GO:0097073
Set type: cellular component
Association: protein-cellular component associations from automated text-mining of biomedical literature
Measurement: association by text-mining

Genes (1000):
IRF5, STAT4, PTPN22, BLK, IL10, IL6, TLR7, IL1B, MRC1, IFNA1, IFNG, IRF4, MYD88, IRF7, TNF, IRAK1, BANK1, TLR4, STAT1, CCL2, TRAF6, TLR9, MS4A4A, TINAGL1, HLA-DRB1,
CD163, IL4, FAM167A, IL12A, TNFAIP3, STAT6, TGFB1, IKBKB, TNPO3, IRF8, IL13, IRAK4, CD4, ITGAM, TLR8, CD86, CCR2, TNIP1, IFNB1, VSIG4, TLR3, TNFSF13B, CD68, CTLA4, IL1A,
CD8A, CSF2, STAT3, TYK2, CSF1, TNFSF4, ITGAX, CSF1R, TLR2, IRF3, PXK, NOD2, CCL5, CXCL8, CD80, HLA-DRB3, IL18, NFKB1, FOXP3, IRF1, FCGR2A, HLA-DRA, TNFRSF25, CCL3, CD40,
PHRF1, CXCR5, XKR6, HLA-DQB2, PDCD1, NANOS2, HLA-DQA1, CX3CR1, LOC124905743, RIGI, RETNLB, PPARG, MX1, SLC15A4, TRAF1, IL33, CCL18, MERTK, IL23R, CT47A7, CT47A3, CT47A2, CT47A1, CT47A9, CT47A6,
CT47A10, CT47A8, IFNAR1, CD47, FCGR3B, CXCL9, IRF9, CT47A12, TRIM21, IL2, IL1R1, TBX21, CXCL13, IFIH1, IRAK2, DOCK2, HLA-DPA1, CT47A11, OAS1, CCL22, CHUK, PTGS2, SIRPA, NUTM2F, CD226,
CT47A5, CCL4, CD247, CD19, CD40LG, CCR5, IKBKE, CD274, PTPRC, OR2T34, HIF1A, PELI1, CLEC7A, ICAM1, SPIB, CXCL11, AKT1, TRAF3, IFNA2, PADI4, MMP9, FCGR1A, FBXL8, TAB2, SOCS3,
IFNA17, PIK3CG, MSR1, IDO1, CCL17, TREX1, CCL19, SOCS1, HLA-DQA2, IL12RB2, MMP12, SPANXN1, PIK3CA, NLRP3, IFIT1B, ISG15, TBK1, SCARB1, SIGLEC1, CXCR3, CXXC1, TLR5, PPP1R2C, TP53, CXCL12,
RSAD2, GAPDH, SPI1, CCL24, PTPN2, NFXL1, CSRP1, GATA3, CX3CL1, CXCL1, IL22, HAVCR2, C5, P2RX4, CLSTN1, TRIQK, IFNA4, TNFRSF1A, PIK3CB, IL15, CCL20, FCRL3, DAND5, JAK1, TIMD4,
HMGB1, TIRAP, NFKBIA, CARD9, KLF4, IFIT1, FCGR2B, CCR7, RELA, TLR6, SSB, CLEC10A, JUN, STAT5B, VCAM1, IL4R, MBL2, DEFB132, TNFSF15, PRTN3, NRP1, IL5, IFNAR2, PLD4, CD36,
IL2RA, IFNA8, JAK2, SCARB2, CD70, REL, CASP1, BCL6, IFNA6, IFNA14, IRAK3, MTOR, IFNA5, CLEC4C, ZNF439, ZNF395, IL34, IFI44L, CCR1, TAB1, CXCL16, CCN2, CSF3, CXCR4, IL10RA,
SPATA25, CXCR2, IL1RN, IFNA10, IFNA16, IFNA21, CLEC4E, IFNA7, TTC34, RO60, SSBP4, CD28, ARG2, IRAK1BP1, RIPK1, IFNA13, POU2AF1, TNFSF11, STAT5A, CCR6, IFNK, TRIB1, GBP2, POTEF, CD44,
NKX2-3, IFIT3, LAG3, CCL8, FASLG, LY96, TAB3, CCRL2, APOE, MPO, IL6R, CHI3L1, DNMT1, CXCL2, IFITM1, MAVS, SYK, OR2H2, DMRTB1, CCL7, IL23A, IKZF3, PTEN, PRDM1, CXCL5,
MARCO, NR4A1, IL17F, CD74, UBE2L3, KDM6B, IRF2, MYC, MAFB, FN1, EGF, BCL2, TICAM1, TOM1, TNFRSF4, FCRLB, TREM2, CCR8, CHIT1, IL12RB1, TNFRSF1B, TLR1, IDO2, LYN, MAMLD1,
IFNE, MAPK8, CD276, TNFRSF13C, CT55, S100A9, RFTN2, CD27, MAP3K7, IFIT2, TMEM131L, ITGB2, OR2T27, NLRP1, IL16, MMP1, MMP3, STAT2, FBF1, AIF1, CCM2, IRGM, IGF1, EGFR, KLRK1,
HAGHL, ITGAL, ZBTB46, C1QA, INS, IL7R, IKBKG, FOLR2, SELE, CHIA, CCL11, DHX58, MAF, GZMB, MFGE8, ZNF217, CT47A4, TNFRSF10A, CHAMP1, APOL6, SH2B3, ESR1, RETN, IL7, PCDHA4,
HLA-C, NFAT5, ERBB2, MOB3A, LGALS3, HLA-B, MAGEB1, SMAD3, ICOS, IL21, SLC11A1, CEBPB, CCL1, PTPN20, SAMHD1, ISG20, SRC, ZNF496, IL11, CALR, GSDMB, VTCN1, ADIPOQ, CLEC16A, CISH,
MAPK9, CD209, NDUFA2, CGAS, GAS6, TREM1, AHR, RBM46, GOLGA6C, OAS3, ERAP1, HBEGF, ZNF90, PF4, CASP8, CXCR6, C1QB, CARD19, WDR11, CCL21, MAP3K8, USP18, SH2D2A, MUC5B, CD3D,
MAPK3, IFI6, CD1C, SNRNP70, API5, CXCR1, FN3KRP, STAB1, PSORS1C1, TNFSF14, XPR1, TMED7-TICAM2, PKN2, ATG5, SIGLEC10, HDAC9, FOXI2, AGER, PTPRT, TIMP1, TLR10, LTA, ETS1, LEP, BCR,
CTNNB1, MMP2, ZNF207, MPPE1, MMP7, CD84, AKT2, PDCD1LG2, CD8B, SERPINE1, KIR2DL3, SERPINB2, PDCD4, ACOD1, LY6E, FGF5, SOS1, TNFRSF10B, RIPK2, ITGAE, NKAIN4, LCN2, CD180, FGF7, PTPN11,
BCAM, FTHL17, KLF6, FGF3, TRIAP1, ATG16L1, PTX3, ORMDL3, UCP2, CTSS, PXDNL, FASN, PXDN, KDM6A, MICB, UBE2N, AIM2, FGF6, FGF16, MAP2K6, CIITA, TNFRSF11B, AGXT, SDCCAG8, PPARD,
FGF20, JAZF1, MSH5, MUC1, CYBB, PDCD2L, FGF17, BDNF, FGF4, POSTN, NFE2L2, RELB, HMOX1, USP32, NPSR1, IFNGR2, FGF9, FGF22, METTL21A, TGFB2, IL17RA, SELL, LRRN4, PAQR4, IKZF1,
CSK, ACKR4, FOS, FGF18, IFI27, VCAN, NOD1, C4A, S100A12, CLEC2D, FGF8, EGR1, FGF10, EPAS1, FOXR2, SUCNR1, INPP5D, PECAM1, IL3RA, UNC93B1, IL1R2, MAP2K2, TNFAIP2, C3, SMAD2,
TMEM150A, BATF2, GIMAP5, MRPL43, CASP3, NCR3, ADA2, TFEC, BTK, MMP13, CD2, KLRG1, NFKBIZ, IL3, NGF, CD72, FRG2C, ITGB3, JAK3, ETS2, SOCS2, PELI2, ACKR2, PRAMEF4, NELFCD,
SIRT1, CD300LB, LGALS9C, TIGIT, MAP2K4, OASL, CLEC4D, SFTPD, ARID5A, TNFRSF13B, TRIM22, EP300, LCK, PIK3C3, ICA1, ALKAL2, IL12B, LRG1, HOOK2, CSF2RA, CD22, DLC1, ABCA1, MMP28, FGF13,
CCL3L1, PIP4K2C, BLTP3A, OAS2, IL9, THBS1, SCAF1, CD3E, PTN, CD83, MAFF, MECP2, IFI16, LILRA4, PRG2, RTP4, SEMA3E, LOC102723996, PTPRA, CD1D, EXOSC9, FCAR, WDFY4, ADAM17, SOX2,
AXL, S100A4, SLC2A1, MAPK14, REPS1, CEACAM8, IL37, COPS3, AREG, DENND1B, TNFSF10, NFATC2, CREM, ERN1, CALHM6, PDCL3, ANKRD36C, DNASE1L3, TIFA, UBE2V1, FBN1, CDKN2A, IL32, E2F8, CCL25,
PYCARD, NAP1L3, KCTD11, PTPN6, ALOX15, BCL10, HLA-G, PDGFRA, SLC22A4, TRAT1, IL10RB, VSIR, MAP2K3, CD9, LGALS9, RAG1, NCR1, CBFA2T3, CD34, ELANE, PPIL3, CCR3, CCND1, BST2, SELENOP,
CXCL10, TNFAIP6, NRAS, PPAN-P2RY11, SIGLEC5, FCER1G, DICER1, BATF3, ELOF1, TRIM39, SLC26A3, ACP5, RNF183, EZH2, IFI44, UCKL1, KIR2DS2, P3H4, LILRB1, TANK, OLR1, HLA-DRB5, MAGEA10, RUNX3, RASSF10,
CLEC4A, MSRA, AIRE, POU5F1, TRADD, IRF6, SMAD7, MARCHF3, EDN1, TDO2, TIPE1, CUX1, H3-5, H3-7, H3C13, KIF20B, H3-4, CFH, P2RY12, EIF2AK2, SPANXN2, SCHIP1, GBP1, TPH2, LTBR,
DEAF1, OSBPL6, CCR9, C3AR1, BAX, LTF, YWHAZ, H3C7, CD200R1, C1D, SEMA3A, H3-3B, RASGRP1, TNFSF13, DDX18, CREB1, NCF1, NFKB2, PARP9, TSPY10, TNFRSF9, FAM3A, ADGRE1, TOLLIP, OGT,
RASGRP3, SHPK, SDHC, MMEL1, RDH16, EDA, RNASEL, CSNK1G2, FOXO3, ANXA1, VENTX, IRF2BPL, RNASE1, HNRNPC, TRIM28, TFRC, RUNX1, GSDMD, DEFA4, ALDH8A1, BIRC2, PTGER4, HLA-A, HDAC3, DNMT3B,
CTSB, FLT3LG, TRAF5, GFAP, RNASEH2A, SNAI1, KIR2DL4, FADD, XCR1, PPBP, COL1A1, MALT1, GSTM3, COPS8, MEFV, MAGEC1, TET2, MICA, EOMES, COMMD3, NANOS3, FGL2, RNF114, NT5E, IFITM3,
CARD6, H2AB1, EGR2, NUTM2G, CD24, CARHSP1, CD55, MAP3K3, ZNHIT3, PPARGC1B, TBX2, CCL13, CEBPA, DDX53, CXCL3, SLC14A1, LBP, SFTPB, PRKAR1A, OSMR, NCAM1, TCIM, IL13RA1, TNFSF12, ADAD1,
FZR1, MTHFR, VSIG2, MDM2, IFNGR1, NTRK1, IL33R, STMN4, ZNF91, KLF13, IFI35, PARN, CFB, PKM, GPT, MX2, TYRO3, KLF2, SSNA1, ERVW-1, CD6, AICDA, XBP1, LTB4R, ACTA2,
UBAC2, MKRN2, CEP70, SPDYE1, KIR3DL1, OLIG3, RNF169, LILRA6, YTHDF2, WNT5A, LACC1, TMEM69, ZFP36, SPRYD3, CDH11, HAMP, ACTL10, ACE2, PER1, KIAA0319L, DGKI, PLAA, ALOX5AP, SEMA6A, CASP10,
HLA-DMB, PLCG2, ANXA5, NOTCH4, LRRC15, CD38, SCUBE1, HOOK3, RNF31, H2AC1, RIPK3, RNASET2, NCR2, NR3C1, KLRF1, THY1, SIRT6, NFKBIB, ACE, DNMT3A, OR2A1, CDPF1, ITGB1, KLF5, SIGLEC8,
CDCP2, DMWD, RUFY1, F13A1, USP38, RTEL1, CLEC3B, KIR3DL3, CTSL, THBD, HTR2B, REM1, TRIM16, CD96, TYROBP, TRIM5, MAP2K7, LATS2, DUSP12, JAG1, LPAR1, ADAR, DECR2, SPATA2, PLA2G1B,
ERLN, MZB1, GAP43, LRCH4, ERVFRD-1, TBX3, PELI3, NFATC1, CHAC1, DCBLD2, CEACAM1, TROAP, MPZL2, RAP2C, SELPLG, TGFBR2, TEX101, B2M, C5AR1, ITPK1, DPYSL2, LGMN, SGSM3, E2F1, PYDC1,
SMAD1, KITLG, GATA2, IDE, GBP4, HAS2, CILP2, CCN4, ZBTB3, MMP14, CD58, SEMA4D, DACH1, P2RY14, RBKS, ADAM12, STK16, PDGFRB, TMC8, DRAXIN, ZSCAN29, BSG, INAFM1, TPH1, ERV3-1,
PPP1R3G, C1S, CAV1, GDNF, CD200, TNFRSF17, PACSIN3, CITED4, LDLR, RNASE2, ENTPD1, ICOSLG, LRRC20, TGFBR1, PCBD1, CASP9, TEK, FPR2, ARHGAP31, CILP, ZNF414, ABL1, GDF15, PROM1, SIAE
